# mir196ab

Organism: Homo sapiens
Source: Harmonizome dataset GeneRIF Biological Term Annotations
Set type: biological term
Association: gene-biological term associations from literature-supported statements describing functions of genes
Measurement: association by literature curation

Genes (8):
HMGA1, HMGA2, MIR15A, MIR16-1, MIR196A1, MIR26A1, MIR26B, MIRLET7A1
